Organism: Mus musculus
Source: Rat Genome Database disease ontology annotations
Evidence codes: IAGP association of genotype and phenotype; ISO sequence orthology

Genes annotated directly (3):
- Spg11 (SPG11, spatacsin vesicle trafficking associated): ISO from ClinVar PMID:19105190
- Synj1 (synaptojanin 1): IAGP from MouseDO; ISO from OMIM; ISO from ClinVar PMID:16199547
- Polg (polymerase (DNA directed), gamma): ISO from ClinVar PMID:18414213

Disease: Parkinson's disease 20
An early-onset Parkinson disease that has material basis in homozygous mutation in the SYNJ1 gene on chromosome 21q22.
Identifier: DOID:0060898
Synonyms: early-onset Parkinson's disease 20; early-onset Parkinson disease 20; PARK20
Parent terms: is a autosomal recessive disease; is a early-onset Parkinson's disease
